# sodium

Organism: Homo sapiens
Source: Harmonizome dataset Phosphosite Textmining Biological Term Annotations
Set type: biological term
Association: protein-biological term associations by occurrence of biological term in abstracts of publications describing phosphosite on protein
Measurement: association by text-mining

Genes (112):
- SHC1 (SHC adaptor protein 1)
- DDI2 (DDI proteasomal shuttling factor 2)
- GSK3A (glycogen synthase kinase 3 alpha)
- H2AX (H2A.X variant histone)
- NOS3 (nitric oxide synthase 3)
- SLC12A1 (solute carrier family 12 member 1)
- MAPK14 (mitogen-activated protein kinase 14)
- NTRK1 (neurotrophic receptor tyrosine kinase 1)
- BCL2L11 (BCL2 like 11)
- CDCA8 (cell division cycle associated 8)
- YWHAZ (tyrosine 3-monooxygenase/tryptophan 5-monooxygenase activation protein zeta)
- STK39 (serine/threonine kinase 39)
- SCN1B (sodium voltage-gated channel beta subunit 1)
- MTOR (mechanistic target of rapamycin kinase)
- ADCY6 (adenylate cyclase 6)
- CRYAB (crystallin alpha B)
- STARD10 (StAR related lipid transfer domain containing 10)
- MAP3K3 (mitogen-activated protein kinase kinase kinase 3)
- DEF6 (DEF6 guanine nucleotide exchange factor)
- H3C1 (H3 clustered histone 1)
- STAT5A (signal transducer and activator of transcription 5A)
- CAMK2A (calcium/calmodulin dependent protein kinase II alpha)
- ENSA (endosulfine alpha)
- VASP (vasodilator stimulated phosphoprotein)
- ATP1A1 (ATPase Na+/K+ transporting subunit alpha 1)
- PPP1R1B (protein phosphatase 1 regulatory inhibitor subunit 1B)
- GSK3B (glycogen synthase kinase 3 beta)
- CDK1 (cyclin dependent kinase 1)
- SCN8A (sodium voltage-gated channel alpha subunit 8)
- STAR (steroidogenic acute regulatory protein)
- ACACA (acetyl-CoA carboxylase alpha)
- RPS6KB1 (ribosomal protein S6 kinase B1)
- PPP1R12A (protein phosphatase 1 regulatory subunit 12A)
- MYLK (myosin light chain kinase)
- CSK (C-terminal Src kinase)
- AKT1 (AKT serine/threonine kinase 1)
- AKT3 (AKT serine/threonine kinase 3)
- PPP1R14A (protein phosphatase 1 regulatory inhibitor subunit 14A)
- DBNL (drebrin like)
- EGFR (epidermal growth factor receptor)
- PGR (progesterone receptor)
- AQP2 (aquaporin 2)
- TBC1D4 (TBC1 domain family member 4)
- NHERF1 (NHERF family PDZ scaffold protein 1)
- SRF (serum response factor)
- SLC12A3 (solute carrier family 12 member 3)
- KCNMA1 (potassium calcium-activated channel subfamily M alpha 1)
- CGA (glycoprotein hormones, alpha polypeptide)
- RAF1 (Raf-1 proto-oncogene, serine/threonine kinase)
- CFTR (CF transmembrane conductance regulator)
- MOS (MOS proto-oncogene, serine/threonine kinase)
- GFPT1 (glutamine--fructose-6-phosphate transaminase 1)
- NEDD4L (NEDD4 like E3 ubiquitin protein ligase)
- RB1 (RB transcriptional corepressor 1)
- F9 (coagulation factor IX)
- CDV3 (CDV3 homolog)
- SYN1 (synapsin I)
- ANXA1 (annexin A1)
- IRS1 (insulin receptor substrate 1)
- SLC12A5 (solute carrier family 12 member 5)
- TP53 (tumor protein p53)
- TRPV1 (transient receptor potential cation channel subfamily V member 1)
- SRC (SRC proto-oncogene, non-receptor tyrosine kinase)
- SGK1 (serum/glucocorticoid regulated kinase 1)
- VTN (vitronectin)
- ICAM1 (intercellular adhesion molecule 1)
- SCN5A (sodium voltage-gated channel alpha subunit 5)
- PTK2 (protein tyrosine kinase 2)
- CDK2 (cyclin dependent kinase 2)
- SCNN1G (sodium channel epithelial 1 subunit gamma)
- GYS1 (glycogen synthase 1)
- WNK4 (WNK lysine deficient protein kinase 4)
- FXYD1 (FXYD domain containing ion transport regulator 1)
- SLC4A4 (solute carrier family 4 member 4)
- KCNK2 (potassium two pore domain channel subfamily K member 2)
- OXSR1 (oxidative stress responsive kinase 1)
- SMAD3 (SMAD family member 3)
- AGO2 (argonaute RISC catalytic component 2)
- NOS2 (nitric oxide synthase 2)
- SCNN1B (sodium channel epithelial 1 subunit beta)
- CREB1 (cAMP responsive element binding protein 1)
- MAPK1 (mitogen-activated protein kinase 1)
- MAPK3 (mitogen-activated protein kinase 3)
- WNK1 (WNK lysine deficient protein kinase 1)
- KCNJ1 (potassium inwardly rectifying channel subfamily J member 1)
- MYCL (MYCL proto-oncogene, bHLH transcription factor)
- FLNA (filamin A)
- PTTG1IP (PTTG1 interacting protein)
- STAT3 (signal transducer and activator of transcription 3)
- SCN10A (sodium voltage-gated channel alpha subunit 10)
- SLC9A3 (solute carrier family 9 member A3)
- SLC9A1 (solute carrier family 9 member A1)
- NDRG1 (N-myc downstream regulated 1)
- EZR (ezrin)
- ALOX5 (arachidonate 5-lipoxygenase)
- PDE5A (phosphodiesterase 5A)
- RHOA (ras homolog family member A)
- SIK1 (salt inducible kinase 1)
- SCNN1A (sodium channel epithelial 1 subunit alpha)
- CLDN16 (claudin 16)
- TRPC6 (transient receptor potential cation channel subfamily C member 6)
- SCN4A (sodium voltage-gated channel alpha subunit 4)
- NEDD4 (NEDD4 E3 ubiquitin protein ligase)
- PLCG1 (phospholipase C gamma 1)
- STAT1 (signal transducer and activator of transcription 1)
- SCN2A (sodium voltage-gated channel alpha subunit 2)
- HSF1 (heat shock transcription factor 1)
- MIP (major intrinsic protein of lens fiber)
- SMAD2 (SMAD family member 2)
- PLN (phospholamban)
- PECAM1 (platelet and endothelial cell adhesion molecule 1)
- PRKAA1 (protein kinase AMP-activated catalytic subunit alpha 1)
